NADPH oxidase (NOX)
Therapeutic Target Database, clinical trial target

Function: NOH-1S is a voltage-gated proton channel that mediates the H(+) currents of resting phagocytes and other tissues. It participates in the regulation of cellular pH and is blocked by zinc. NOH-1L is a pyridine nucleotide-dependent oxidoreductase that generates superoxide and might conduct H(+) ions as part of its electron transport mechanism, whereas NOH-1S does not contain an electron transport chain.

Drugs by highest clinical status
Phase 2: GKT-137831 (modulator)
Discontinued in Phase 2: SINOMENINE (modulator)
